Organism: Homo sapiens
Source: DISEASES (Jensen lab), knowledge channel; confidence from 1 to 5

Genes annotated directly: confidence 5, MedlinePlus | confidence 4, UniProtKB-KW (9):
GRN, MFSD8, PPT1, CLN6, CLN8, DNAJC5, CLN3, CTSD, CLN5

Genes annotated directly: confidence 4, UniProtKB-KW (5):
- KCTD7 (potassium channel tetramerization domain containing 7)
- CTSF (cathepsin F)
- ATP13A2 (ATPase cation transporting 13A2)
- TPP1 (tripeptidyl peptidase 1)
- CLCN6 (Cl-/H+ antiporter 6)

Term: neuronal ceroid lipofuscinosis
A group of severe neurodegenerative diseases characterized by intracellular accumulation of autofluorescent wax-like lipid materials (CEROID; LIPOFUSCIN) in neurons. There are several subtypes based on mutations of the various genes, time of disease onset, and severity of the neurological defects such as progressive DEMENTIA; SEIZURES; and visual failure.
Identifier: DOID:14503
Synonyms: Batten Mayou Disease; Ceroid Storage Disease; hereditary ceroid lipofuscinosis; Kuf's disease; Kuf's disease autosomal recessive; Kuf's Diseases
Parent terms: is a Nervous System Heredodegenerative Disorders; is a lipid storage disease
Child terms with annotated genes: neuronal ceroid lipofuscinosis 4 (1); neuronal ceroid lipofuscinosis 1 (1); neuronal ceroid lipofuscinosis 7 (1); neuronal ceroid lipofuscinosis 8 (1); neuronal ceroid lipofuscinosis 10 (1); neuronal ceroid lipofuscinosis 5 (1); neuronal ceroid lipofuscinosis 6A (1); neuronal ceroid lipofuscinosis 3 (1); neuronal ceroid lipofuscinosis 11 (1)
